# autosomal recessive intellectual developmental disorder 57

Organism: Rattus norvegicus
Source: Alliance of Genome Resources disease annotations
Evidence codes: IEA electronic annotation

An autosomal recessive intellectual developmental disorder that has material basis in homozygous mutation in the MBOAT7 gene on chromosome 19q13.

Associated genes (1):
- Mboat7 (membrane bound acylglycerophosphatidylinositol O-acyltransferase MBOAT7): implicated via orthology, IEA based on MBOAT7 (Hsa)

Identifier: DOID:0081219
Synonyms: INTELLECTUAL DISABILITY, AUTOSOMAL RECESSIVE 57; Mental Retardation, Autosomal Recessive 57; MRT57
Parent terms: is a autosomal recessive intellectual developmental disorder
